Organism: Homo sapiens
Source: Harmonizome dataset COMPARTMENTS Text-mining Protein Localization Evidence Scores
Set type: cellular component
Association: protein-cellular component associations from automated text-mining of biomedical literature
Measurement: association by text-mining

Genes (56):
ARPP21 ZNF350 PML SP100 ATRIP COLQ STN1 RAD50 TNKS2 HSPA8 RPA2 PGM3 CCND3 MRE11 ATM SIX3 NADK SMARCA5 DDB2 TNKS MSH3 MSH2 WASH7P WASH6P WASHC1
RCOR1 PSMD4 NUCLEOLIN OSBP RAD9A C1QBP PIP CDK4 DDB1 HEXIM1 RAD51 GSTA3 GSTA2 GSTA4 GSTA1 UNG LMNA KDM1A RFC1 TP53 MSH6 MX1 CDT1 XRCC6 CDK6
ACKR1 DNAJB1 PRKN DAXX RAD52 SERPINA4

Set: viral factory
An intracellular compartment in a host cell which increases the efficiency of viral replication and/or assembly, and shields the virus from host defenses. Viral factories can be either cytoplasmic or nuclear and often arise from extensive rearrangement of host cell cytoskeletal and/or cell membrane compartments. (Gene Ontology, GO_0039713)
